Organism: Homo sapiens
Source: Harmonizome dataset Reactome Pathways 2024
Set type: pathway
Association: protein-pathway associations from curated pathways
Measurement: association by literature curation

Genes (7):
LYN, PLCG1, EPOR, PLCG2, EPO, IRS2, JAK2

Set: Erythropoietin activates Phospholipase C gamma (PLCG)
Link: https://reactome.org/PathwayBrowser/#/R-HSA-9027277
